GOBP_POSITIVE_REGULATION_OF_ERYTHROCYTE_DIFFERENTIATION
Homo sapiens, MSigDB 2026.2.Hs, GO biological process

positive regulation of erythrocyte differentiation

Exact source: GO:0045648

Members (33):
ZNF16, MIR221, ACVR1B, STAT3, STAT5B, MED1, KDM1A, NCKAP1L, RHEX, GATA1, MIR222, FOXO3, MAPK14, TAL1, ISG15, BRD1, PRMT1, STAT1, HMGB2, MIMS2, ABCB10, MIR486-1, KAT7, HIF1A, ANKRD54,
HSPA1B, ETS1, GLUL, PRKDC, ACVR2A, ARNT, INHBA, HSPA1A
